# histone H2BS36 kinase activity

Organism: Macaca mulatta
Source: Gene Ontology annotations
Aspect: molecular function
Evidence codes: IEA electronic annotation

Catalysis of the reaction: histone H2B-serine (position 36) + ATP = histone H2B-phosphoserine (position 36) + ADP. This reaction is the addition of a phosphate group to the serine residue at position 36 of histone H2B.

Genes annotated directly (2):
- PRKAA1 (protein kinase AMP-activated catalytic subunit alpha 1): enables, IEA
- PRKAA2 (protein kinase AMP-activated catalytic subunit alpha 2): enables, IEA

Identifier: GO:0140823
Synonyms: histone H2B-S36 kinase activity; histone kinase activity (H2B-S36 specific)
Parent terms: is a protein serine/threonine kinase activity; is a histone H2B kinase activity
